alpha,alpha-trehalase activity
Rattus norvegicus, Gene Ontology annotations

Catalysis of the reaction: alpha,alpha-trehalose + H2O = 2 D-glucose.

Identifier: GO:0004555
Parent terms: is a trehalase activity
Aspect: molecular function
Evidence codes: IBA biological aspect of ancestor; IEA electronic annotation; ISO sequence orthology

Genes annotated directly (1):
- Treh (trehalase): enables, IEA; IBA; ISO
